Organism: Schizosaccharomyces pombe
Source: Gene Ontology annotations
Aspect: molecular function
Evidence codes: IBA biological aspect of ancestor; IEA electronic annotation

Genes annotated directly (1):
- rib3: enables, IEA; IBA

GO term: 3,4-dihydroxy-2-butanone-4-phosphate synthase activity
Catalysis of the reaction: D-ribulose 5-phosphate = (2S)-2-hydroxy-3-oxobutyl phosphate + formate + H+.
Identifier: GO:0008686
Parent terms: is a carbon-carbon lyase activity
